Therapeutic Target Database, literature-reported target

Drugs by highest clinical status
Investigative: Alpha-D-Mannose (inhibitor)

Function: Peptides at the N-terminal of HC-II have chemotactic activity for both monocytes and neutrophils.
Class: Serpin protein
Synonyms: SERPIND1; Protease inhibitor leuserpin 2; HLS2; HC-II
Gene: SERPIND1
Target: Heparin cofactor II (SERPIND1)
